# startle response

Organism: Canis lupus familiaris
Source: Gene Ontology annotations
Aspect: biological process
Evidence codes: IEA electronic annotation

An action or movement due to the application of a sudden unexpected stimulus.

Genes annotated directly: involved in, IEA (4):
- UCN (urocortin)
- NPR2 (natriuretic peptide receptor 2)
- KCNA1 (potassium voltage-gated channel subfamily A member 1)
- GLRB (glycine receptor beta)

Further genes annotated to more specific terms (2):
CTNNA2, DRD3

Identifier: GO:0001964
Parent terms: is a response to external stimulus; is a neuromuscular process
Child terms with annotated genes: prepulse inhibition (2)
